Transcription factor: NFE2L1 (NFE2 like bZIP transcription factor 1)
Species: Homo sapiens
Database: ChEA3 tissue library, endocrine glands
Content: genes co-expressed with the factor in samples of this tissue

Co-expressed genes (300):
GNB1, PEX5, MINK1, DAG1, BCL2L2, ZC3H7B, CPLANE2, PAFAH1B1, HTATSF1, HSFX1, CDC42BPB, CDIPT, SEC61A1, EXOC7, CTNNA1, AMIGO1, TEX261, PGRMC2, RAB11FIP3, MAGEE1, SLC39A7, GPR107, CTDSP2, EXD2, CTD-2331H12.5,
TAF15, ZBTB4, TMEM129, PRRC2A, ARF3, SDF4, SLAIN1, SPRYD3, SLC12A4, ZER1, STAT6, VAPB, PXN, USP5, VPS26B, SNPH, RAB5B, AKAP3, DDX42, ENOX2, GPAT4, MEF2D, TGOLN2, TATDN2, FCF1P2,
ARL1, NAP1L2, PIGV, RAB10, FLOT1, PPP2R5B, CYB561, AGPAT1, CREBL2, ATP2A2, TAOK2, PDCD6IP, ERLIN2, NCSTN, GANAB, MAP4, GORASP1, PPP6R1, ZNF784, TM9SF2, PIP5K1C, HNRNPA2B1, CNOT12, BLTP2, DNAJB2,
ATP13A1, TNIP1, AP2B1, DNAJC11, PARP3, ALAD, SEPTIN9, ISY1-RAB43, NHSL3, DCTN1, COPG2, NUCB1, PTPA, PPP1R3D, TBC1D9B, NFIC, MAPKAP1, ZNF768, SH3GLB1, NUDT4B, NUDT4P2, SLC25A23, FLOT2, ZBTB22, NDST1,
SAP30L, MEGF8, FLII, AKT1, HNRNPA0, RIBC2, ADD1, ZNF664, RGP1, SARS1, AP3D1, PITRM1, CSNK1G2, ANKRD52, HDAC7, AGAP3, LANCL1, TFE3, SLC35A4, RNF187, SEC23B, ZNF512B, GAA, TMX4, CENPB,
PIP4K2B, FURIN, TMED9, HIRIP3, ODAD4, PRR12, RFXAP, NBR1, LARP1, HK1, LZTR1, RUSF1, TSSK5P, CITED2, CAPNS1, DDR1, CDK16, RXRB, ACTN4, STK16, GLYR1, TIGD4, TPRG1L, NHLRC1, RAI1,
SYNPO, NAGA, BTC, JADE2, ALKBH5, TEX2, LAMB2, SLC35C1, HSPA1L, TMCO4, AAGAB, UPF1, CSNK1D, MYO1C, ATRN, CDC50A, THRA, TNFRSF1A, LRP10, METTL13, EIF3C, SRPRA, CYP39A1, ZNF311, RXRA,
ZFAND3, IARS2, SREBF2, SLC39A6, EEIG1, ACTR1B, SEC24C, PCDHB4, YKT6, TXNDC11, GPD1L, PICK1, C6orf89, ZNF41, SLC12A7, MOGS, SMARCD2, EFCAB14, DAXX, INTS1, CIC, GNL1, ZDHHC5, RTN4, AHCYL1,
ATP2C1, NARS1, UBA5, SLC38A10, AC006449.1, AC006449.2, ZMIZ2, PACSIN2, ZBTB12, PRKCSH, AP1B1, CLSTN3, PHC1P1, NOMO3, PIGO, TEAD3, MGAT5, ANTXR1, RETREG2, TCEAL2, SUCLG2, COPG1, N4BP1, SARAF, RIPK1,
SNRNP200, DNAJC5, UBQLN2, EFNB1, SLC39A1, FYCO1, TRIM26, ESYT1, UNC119B, PFKL, TNK1, ANXA6, LACC1, WDTC1, CSRP1, UBP1, DVL3, FLNB, CBX7, SUPT5H, MAPK13, TRIM8, YWHAE, IQCE, ZMYND11,
TSLIG3A, P4HB, CANT1, IFFO2, PROSER1, ZNF219, PEX6, FAM120A, U2AF2, SEPHS1, ATP1A1, ECE1, ATN1, XPC, ABCA3, PHKA1, NDFIP1, TMEM184B, SEPTIN8, TMEM214, ZNF837, IFIH1, SACM1L, ADAR, INPPL1,
PRPF8, SEPTIN2, CHD3, FOXJ2, RP11-163E9.2, GIT1, ZDHHC8, GGT7, TMEM248, HCG4, FBXW4, PALLD, WDR88, PREB, SPR, TOM1L2, GLTPD2, COPZ2, DAP, NCKIPSD, VPS16, PBX2, IPO8, PAM, DHX16
